Organism: Homo sapiens
Source: DisGeNET, all sources
Class: Neoplastic Process

Score below 0.1, mostly text-mined (17):
- EGFR (epidermal growth factor receptor)
- CD274 (CD274 molecule)
- PDCD1 (programmed cell death 1)
- SLPI (secretory leukocyte peptidase inhibitor)
- ALB (albumin)
- CASP8 (caspase 8)
- CDKN2A (cyclin dependent kinase inhibitor 2A)
- FGFR1 (fibroblast growth factor receptor 1)
- KRAS (KRas proto-oncogene, GTPase)
- PIK3CA (phosphatidylinositol-4,5-bisphosphate 3-kinase catalytic subunit alpha)
- RPL17 (ribosomal protein L17)
- SNCA (synuclein alpha)
- SERPINA7 (serpin family A member 7)
- TNFRSF10B (TNF receptor superfamily member 10b)
- SPATA2 (spermatogenesis associated 2)
- RPL17-C18orf32 (RPL17-C18orf32 readthrough)
- H3P10 (H3 histone pseudogene 10)

Disease: Metastatic Head and Neck Squamous Cell Carcinoma
UMLS: C0744620
